# positive regulation of translational elongation

Organism: Aspergillus nidulans FGSC A4
Source: Gene Ontology annotations
Aspect: biological process
Evidence codes: IEA electronic annotation

Any process that activates or increases the frequency, rate or extent of translational elongation.

Genes annotated directly (1):
- ANIA_04015 (Eukaryotic translation initiation factor eIF-5A): involved in, IEA

Identifier: GO:0045901
Synonyms: up regulation of translational elongation; up-regulation of translational elongation; upregulation of translational elongation
Parent terms: is a regulation of translational elongation; is a positive regulation of translation
Regulates: positively regulates translational elongation
